# hsa-miR-660-5p

Organism: Homo sapiens
Source: DIANA-TarBase v9

Targets supported by Chimeric fragments, HITS-CLIP (1):
- OBI1 (ORC ubiquitin ligase 1)

Targets supported by Chimeric fragments, PAR-CLIP (1):
ARIH2

Targets supported by HITS-CLIP (522):
FKBP14, TMEM135, LARP4B, HNRNPUL2-BSCL2, KIAA1549L, GATAD2A, CHST11, SCN1A, INPP5F, DEPDC1, DCAF12, RPA2, ACO2, NUP205, EID3, CLASP2, CYLD, EP300, RPE, TSC22D2, NSD3, FTL, KIAA1549, SMIM19, CNKSR3,
TARBP2, SEMA6D, GATAD2B, BAG4, UBE2W, ZPR1, ASPHD1, MRPS11, BTBD7, ATP5F1B, ZHX3, FMN2, METTL2B, C2CD2L, ATXN10, LIMCH1, LRRC7, EFNB2, AGPAT2, ENSG00000267618, GIGYF2, RHOBTB3, PLAGL2, AP4M1, TRAP1,
RAB4B, LRP1B, NPTX2, ACAP2, ZDHHC21, SENP1, FBXO28, FARSA, SRI, ZMYND11, STON2, ILF2, TEF, FUBP1, NSF, GRIA2, MAP4K3, SPOPL, CDC42BPB, NAMPT, KANSL1, AGO1, ZHX2, MAN2A1, RBBP4,
LYN, CWF19L2, PALM, GPRASP2, N4BP2L2, DIAPH1, ATRNL1, CLN6, NBEAL1, SPHKAP, KCNF1, SV2A, SENP3-EIF4A1, LMTK2, PRSS8, NCAM1, MTURN, ARHGAP10, VDAC1, G3BP1, NRDC, PDCD7, TIA1, CAP1, THRAP3,
CLEC2B, SLC40A1, NRF1, SF3B1, ST6GAL1, PLS3, CTTNBP2, TRIM24, UGT8, TMED2, PTBP2, SETD3, NAP1L1, CAV1, AK6, ACTR3, SYN2, MYCBP2, CDH13, RPRD2, FGF7, PIP4P1, RTL8C, IMPG2, UBAP1,
ESRRG, OGDH, DDOST, PHF21B, DHRS13, GNB2, FBXL5, DGKG, DCP2, PRKCSH, SEC13, IKZF5, TM9SF3, MPHOSPH9, MAP1A, PAPOLB, DDX18, DHX40, POLR3A, TMEM163, RAP2A, CAPN7, BTBD3, ENSG00000270149, FOXN3,
OGFRL1, PCSK5, LDLRAD4, SMAP1, CASC3, NISCH, CAND1, PDE5A, TRIL, CDC50B, NDUFV2, ADGRL1, NEDD4, DSCAM, PCDH9, CLIP4, TAB3, LAMP1, APP, STRBP, CCNT1, BAZ1A, ATL3, CNOT1, CALB2,
SUPT7L, ACO1, NUCKS1, USP34, CDK6, TLN2, CILK1, PPAT, NRK, HMOX1, GNB1, DES, PRR11, MAP3K2, TMEM263, GLS, ERCC6, CEP170B, SHROOM3, ARPC1A, WDR47, USP9X, BCL2L11, RAP1GDS1, MCHR2,
REV1, QSOX2, SUSD6, SLTM, SOCS4, HLF, BTAF1, LRP12, NEDD4L, PRDM4, ARHGEF7, TIMM17A, GTF3C3, KBTBD8, LCMT1, MRPL47, KCNH5, MOBP, GADD45A, SLC35A3, HIVEP1, OSBPL8, ATL1, WBP4, NPTN,
KIF13A, ADCY1, EIF2AK1, PPP1R9A, TIAM1, PROSER1, BAZ2A, TMEM9, FLRT1, DHX9, ERBB4, PBRM1, BRIX1, EVI5, SETMAR, CAMK4, CYP2R1, RELA, ENSG00000288721, PLEKHA6, DCBLD2, HEATR1, EBAG9, FNIP1, SFXN3,
PRLR, TAFA2, ENSG00000255639, SSX2IP, PLCB4, BTG3, FOLH1, KDM2B, CDH18, FBXL20, LIMK1, SCML2, FBXO38, CX3CL1, SINHCAF, NDUFA9, ABI2, PYURF, ICE1, IPO9, MGAT4B, ENSG00000283782, PSKH1, ITCH, PRKACB,
DNMBP, TUBB4B, CNOT6L, CPEB4, BROX, ENSG00000266086, POMT1, GPD1L, KALRN, ATP1A1, SUCLG1, ELF1, SOBP, AFDN, MPPED1, ENSG00000289720, ALS2, STK24, NSMAF, ENSG00000285542, LRR1, RAB4B-EGLN2, CHD7, MERTK, RNF122,
SEC11C, UBE2K, GTF3C4, MON1A, SQOR, STIL, PTPRJ, CCNY, CNDP1, HNRNPLL, ENSG00000262526, TYRO3, MIA-RAB4B, IVNS1ABP, PCNX2, THOC5, RAD50, RASA2, ANK2, SEH1L, ATP8A2, NIPBL, SMG1, MRPL15, FHIP2A,
ZBTB44, TAP1, HERC3, CNOT12, PHF8, BIRC6, TPD52L2, ARRDC3, PDK3, SMARCA5, BPGM, TBC1D22B, SERBP1, ZZZ3, ENSG00000285897, MTOR, SAMD4A, CDK16, RNF146, EFNB1, ERBIN, ATXN7L3B, ALDH18A1, GDA, UBR4,
PHF6, TNKS, NEO1, CLCN4, MED7, FRMD1, SORL1, SLC24A2, PHF21A, HIPK3, RBM27, ATP8B4, SRP68, AMD1, DHX29, ENSG00000272921, CPSF6, USP32, NUDCD3, MAPRE1, SLC25A4, TRIM37, B3GNT2, TMEM41B, RHOG,
CD151, PSMB7, PPP6R3, TAF1, ASH1L, IRS2, SCN3A, KLF9, ANK3, ATP2B1, CXXC4, CAPN2, TMEM120A, ANO3, RBM19, MARCKS, GBF1, NBAS, MRC2, BEX3, SPEN, UQCRB, PTPRT, ACAT2, MINK1,
GUSB, PLS1, ATL2, AVL9, EZH1, SPTB, ASB8, RIPK1, MRPL42, SALL1, WDR17, MAPT, TOMM40, SLC7A2, RAB10, LAMP2, RAB33B, KDM7A, ITFG1, ELP6, ABCC1, KNTC1, TSPYL1, ENSG00000260170, WNK1,
DRAXIN, RFFL, PREP, KLHL7, RASGRF2, CYP26B1, ADM, VAT1, SEC22C, AHCYL1, LRIG2, RYR2, LAPTM4A, B3GALNT1, DKK3, FNBP1L, SMAD1, CEL, AGPS, MACIR, TMEM209, COA7, SFXN2, YTHDF3, NNT,
CHI3L1, SBNO1, RAB31, RBM24, RPS19, PIGY, EPRS1, SHISA6, MMUT, TBL1X, LIMS1, WDR36, ANKIB1, NRIP1, GNL2, DPH1, SHOC2, CRBN, SPAST, KAT8, PNMA8C, USP38, DOCK7, PFDN5, JUN,
MAP1B, NACC1, ATP1A2, AMOTL1, TEAD2, STXBP5L, RANBP2, SLC25A36, CYFIP2, RAB1A, SMG5, LAMTOR5, PRRC2B, PDGFB, PPM1A, SMARCB1, ACTB, LINS1, SATB1, GPM6B, CRYM, NAV2, AKAP1, GLG1, LONP2,
PLEKHA1, CORO2B, HECTD1, RHOB, LETMD1, RIOK2, ERAP1, B4GALT5, USP22, TARS1, SLC1A3, TACC1, CDC42SE1, TRAF7, SCN1B, KIF5B, RBM14, PKP4, SRGN, HSP90AA1, GABRA4, CAPN5

Targets supported by HITS-CLIP, PAR-CLIP (113):
- AARS1 (alanyl-tRNA synthetase 1)
- AGO2 (argonaute RISC catalytic component 2)
- ALG5 (ALG5 dolichyl-phosphate beta-glucosyltransferase)
- AP2M1 (adaptor related protein complex 2 subunit mu 1)
- APEX1 (apurinic/apyrimidinic endodeoxyribonuclease 1)
- APLP2 (amyloid beta precursor like protein 2)
- ARHGAP35 (Rho GTPase activating protein 35)
- ARID1A (AT-rich interaction domain 1A)
- ARID5B (AT-rich interaction domain 5B)
- ATG101 (autophagy related 101)
- BCL7B (BAF chromatin remodeling complex subunit BCL7B)
- BIVM (basic, immunoglobulin-like variable motif containing)
- BRD2 (bromodomain containing 2)
- CACUL1 (CDK2 associated cullin domain 1)
- CALM1 (calmodulin 1)
- CELF1 (CUGBP Elav-like family member 1)
- CHD8 (chromodomain helicase DNA binding protein 8)
- CHMP5 (charged multivesicular body protein 5)
- CLUH (CLUH binding protein of NUMT mRNA)
- CNN3 (calponin 3)
- COPB2 (coat protein complex I subunit beta 2)
- CSNK1A1 (casein kinase 1 alpha 1)
- CTNNB1 (catenin beta 1)
- CTSC (cathepsin C)
- DDX5 (DEAD-box helicase 5)
- DST (dystonin)
- DTL (denticleless E3 ubiquitin protein ligase adapter)
- DUSP1 (dual specificity phosphatase 1)
- DYNC1H1 (dynein cytoplasmic 1 heavy chain 1)
- E2F3 (E2F transcription factor 3)
- EIF1AX (eukaryotic translation initiation factor 1A X-linked)
- EIF4A1 (eukaryotic translation initiation factor 4A1)
- EIF4EBP2 (eukaryotic translation initiation factor 4E binding protein 2)
- EIF4G1 (eukaryotic translation initiation factor 4 gamma 1)
- ELF2 (E74 like ETS transcription factor 2)
- EML4 (EMAP like 4)
- ENSG00000284292
- F11R (F11 receptor)
- FAM13B (family with sequence similarity 13 member B)
- FAT1 (FAT atypical cadherin 1)
- FBXO11 (F-box protein 11)
- FMR1 (fragile X messenger ribonucleoprotein 1)
- GABARAP (GABA type A receptor-associated protein)
- GAPDH (glyceraldehyde-3-phosphate dehydrogenase)
- GGA2 (golgi associated, gamma adaptin ear containing, ARF binding protein 2)
- GNAS (GNAS complex locus)
- HIVEP2 (HIVEP zinc finger 2)
- HNRNPA2B1 (heterogeneous nuclear ribonucleoprotein A2/B1)
- HUWE1 (HECT, UBA and WWE domain containing E3 ubiquitin protein ligase 1)
- ILF3 (interleukin enhancer binding factor 3)
- IRS1 (insulin receptor substrate 1)
- ITPR2 (inositol 1,4,5-trisphosphate receptor type 2)
- KIAA0232 (KIAA0232)
- KLF3 (KLF transcription factor 3)
- KMT2C (lysine methyltransferase 2C)
- KMT2D (lysine methyltransferase 2D)
- KPNA3 (karyopherin subunit alpha 3)
- KPNA4 (karyopherin subunit alpha 4)
- LDLR (low density lipoprotein receptor)
- LRIG3 (leucine rich repeats and immunoglobulin like domains 3)
- MACF1 (microtubule actin crosslinking factor 1)
- MARCHF6 (membrane associated ring-CH-type finger 6)
- MBNL1 (muscleblind like splicing regulator 1)
- MED13L (mediator complex subunit 13L)
- MSL2 (MSL complex subunit 2)
- MYO5A (myosin VA)
- NLGN2 (neuroligin 2)
- NPAT (nuclear protein, coactivator of histone transcription)
- NR3C1 (nuclear receptor subfamily 3 group C member 1)
- PAFAH1B1 (platelet activating factor acetylhydrolase 1b regulatory subunit 1)
- PCNP (PEST proteolytic signal containing nuclear protein)
- PDRG1 (p53 and DNA damage regulated 1)
- PDZD8 (PDZ domain containing 8)
- PEG10 (paternally expressed 10)
- PICALM (phosphatidylinositol binding clathrin assembly protein)
- PLEKHM3 (pleckstrin homology domain containing M3)
- POGZ (pogo transposable element derived with ZNF domain)
- POLR2B (RNA polymerase II subunit B)
- PPM1G (protein phosphatase, Mg2+/Mn2+ dependent 1G)
- PRELID3B (PRELI domain containing 3B)
- PRKDC (protein kinase, DNA-activated, catalytic subunit)
- RAB3GAP2 (RAB3 GTPase activating non-catalytic protein subunit 2)
- RBM15B (RNA binding motif protein 15B)
- RNF43 (ring finger protein 43)
- SDC1 (syndecan 1)
- SELENON (selenoprotein N)
- SETD2 (SET domain containing 2, histone lysine methyltransferase)
- SF1 (splicing factor 1)
- SIPA1L1 (signal induced proliferation associated 1 like 1)
- SLC35B1 (solute carrier family 35 member B1)
- SLC7A5 (solute carrier family 7 member 5)
- SNRNP70 (small nuclear ribonucleoprotein U1 subunit 70)
- SPIN1 (spindlin 1)
- SPRY4 (sprouty RTK signaling antagonist 4)
- SRRM2 (serine/arginine repetitive matrix 2)
- SRSF1 (serine and arginine rich splicing factor 1)
- TAOK1 (TAO kinase 1)
- TET3 (tet methylcytosine dioxygenase 3)
- TIAL1 (TIA1 cytotoxic granule associated RNA binding protein like 1)
- TLN1 (talin 1)
- TMEM131L (transmembrane 131 like)
- TOPORS (TOP1 binding arginine/serine rich protein, E3 ubiquitin ligase)
- TRAK2 (trafficking kinesin protein 2)
- TRRAP (transformation/transcription domain associated protein)
- TSPYL4 (TSPY like 4)
- UBE2Z (ubiquitin conjugating enzyme E2 Z)
- USP10 (ubiquitin specific peptidase 10)
- USP14 (ubiquitin specific peptidase 14)
- XPO6 (exportin 6)
- YTHDC1 (YTH N6-methyladenosine RNA binding protein C1)
- YWHAH (tyrosine 3-monooxygenase/tryptophan 5-monooxygenase activation protein eta)
- ZBTB1 (zinc finger and BTB domain containing 1)
- ZNF207 (zinc finger protein 207)

Targets supported by HITS-CLIP, qCLASH (1):
PFKP

Targets supported by PAR-CLIP (793):
AATF, ABCA12, ABCB10, ABCF2, ABCF3, ABHD17B, ABHD2, ABHD3, ACIN1, ACTA1, ACTN1, ADAR, ADAT2, ADIPOR2, ADNP, AEN, AGAP1, AGAP2, AGPAT5, AHCY, AHDC1, AIMP1, ALDH3A2, ALPK3, AMOTL2,
ANGPT1, ANKHD1-EIF4EBP3, ANKRD11, ANKRD13C, ANKRD37, ANKRD50, ANO1, ANP32B, AP1G1, AP3D1, APPL1, ARAP3, AREL1, ARGLU1, ARHGAP29, ARHGAP5, ARHGEF10, ARID2, ARID4B, ARK2N, ARLN, ARMC1, ARMC5, ARMH3, ARNT,
ASF1B, ASNS, ASNSD1, ASPH, ATF4, ATF6, ATG13, ATG4B, ATG4D, ATMIN, ATP11C, ATP1B1, ATP2A2, ATP2B4, ATP6AP1, ATP6AP2, ATP6V0B, ATP6V0D1, ATXN1L, ATXN7L3, BAZ1B, BCAT2, BCL7C, BCL9L, BCLAF1,
BHLHE40, BICRAL, BLTP2, BMI1, BRD10, BRD4, BRI3, BSN, BUD23, BYSL, C11orf58, C12orf57, C1QBP, C5orf15, CALM3, CALR, CALU, CAMK2G, CAMTA1, CANX, CASP3, CASP7, CBX5, CCN1, CCND2,
CCNG2, CCP110, CCT7, CCT8, CD2AP, CD4, CDC25A, CDC42, CDCP1, CEBPG, CEBPZ, CELSR2, CELSR3, CEP112, CEP350, CEP95, CFAP298, CFAP97, CFL2, CGAS, CHD3, CHD6, CHP1, CHTF8, CKAP2L,
CLDN12, CLINT1, CLIP1, CLIP2, CLPTM1, CLSPN, CLSTN1, CLTA, CLTC, CMBL, CNDP2, CNOT9, CNP, CNPY3, CNTRL, COASY, COL6A2, COLEC12, COPS2, COPS3, COX5B, CPNE1, CPSF1, CRACR2A, CREBBP,
CREBZF, CRTC2, CRYBG1, CS, CSDE1, CSNK1E, CSNK2A1, CSRNP1, CSTF2T, CSTPP1, CTBP2, CTDSPL2, CTNNA1, CTNND1, CTSA, CTSL, CTTN, CUL2, CUL3, CXCR4, CYP51A1, CYTH2, DAG1, DAGLA, DAZAP1,
DAZAP2, DBNDD2, DCTD, DCTN4, DCXR, DDA1, DDI2, DDR1, DDX17, DDX21, DDX24, DDX39B, DDX3X, DDX42, DDX6, DEDD, DHCR7, DHRS7, DHX15, DHX30, DHX33, DHX37, DICER1, DIDO1, DIO1,
DLAT, DMXL2, DNAJA2, DOLK, DPYSL2, DSC2, DSP, DTWD1, DUSP12, E2F1, EBPL, EHMT2, EIF1, EIF2B5, EIF2S2, EIF3A, EIF3B, EIF3K, EIF4B, EIF4H, EIF5, EIF5AL1, EMP2, EMSY, ENAH,
ENTPD4, ENTREP3, EPB41, EPHA2, EPS15L1, ERLEC1, ESF1, ETNK1, ETV3, EWSR1, EXOSC10, FAM168A, FAM204A, FAM32A, FAM47E, FANCG, FBRSL1, FIGN, FIGNL1, FIP1L1, FLNA, FLNB, FMNL2, FN3KRP, FNBP4,
FNDC3B, FRMD8, FRS2, FTH1, FUS, FXR1, FXR2, FYCO1, FZD3, FZD8, GALNT10, GALNT5, GANAB, GARRE1, GARS1, GAS2L1, GAS2L2, GBA1, GINS1, GIT2, GJA1, GMPS, GOLGA3, GOT1, GOT2,
GPAA1, GPI, GPX4, GREB1L, GRIN2B, GRN, GSE1, GSK3A, GSPT2, GTPBP2, H2BC5, H3-3B, H4C2, H4C4, HAPSTR1, HASPIN, HAT1, HAUS3, HDLBP, HERPUD1, HIC2, HIF1AN, HIPK2, HK1, HMBOX1,
HMGA2, HMGB2, HNRNPF, HNRNPM, HNRNPR, HNRNPU, HOXA7, HOXB5, HOXD9, HSD17B12, HSDL2, HSP90AB1, HSPA13, HSPA5, HSPA9, HYOU1, ICAM5, IGF2R, IL6, ILRUN, IMPDH2, ING3, INO80, IP6K2, IQGAP3,
IRAK1, IRF4, ISG20L2, ISL2, ITGA3, ITGB1BP2, ITPR3, ITPRID2, ITPRIP, JAG1, KAT6A, KDM5C, KHDC4, KIAA2013, KIF1C, KLHL21, KPNB1, LASP1, LATS1, LDB1, LDHB, LGALS1, LGALSL, LGMN, LIMA1,
LIN9, LMBR1L, LMNB1, LMO4, LOC128125822, LRP1, LRP10, LRRC1, LRRC57, LRRN1, LSM14B, LY6E, MAGEA4, MAML1, MAN1A1, MANF, MAOB, MAP3K10, MAPRE3, MARCHF5, MARCKSL1, MARK2, MAZ, MCL1, MCM3,
MCM5, MDC1, MDH1, MECP2, MED12L, MED25, MED26, MEPCE, MET, MEX3C, MIB1, MIDN, MKI67, MMADHC, MORC4, MRFAP1, MRPL13, MRPL3, MSI2, MSL1, MSMO1, MST1R, MTCH2, MTDH, MTHFD2,
MTMR3, MTMR4, MYLIP, MYNN, MYO18A, MYO1D, MYOF, N4BP2, NAA15, NAPG, NBEAL2, NCAPG, NCOA2, NCOA6, NCSTN, NDEL1, NDUFA12, NDUFB10, NDUFC1, NECAP1, NECTIN1, NELFB, NF1, NFAT5, NFIX,
NFKBIA, NHSL3, NKX3-1, NME1-NME2, NONO, NOTCH2, NPC1, NPDC1, NPLOC4, NT5C2, NUAK1, NUDT12, NUDT3, NUFIP2, NUP153, NUP210, OAS3, ODC1, OGFR, OLFM1, OPA3, OS9, OSBP, OSBPL2, OSER1,
PABPC1, PABPC4, PAIP2, PANK3, PARP1, PARP2, PAXBP1, PCDH1, PCGF5, PCNX1, PCNX3, PDE12, PDE4DIP, PDP1, PDS5A, PEBP1, PELI1, PELP1, PES1, PGRMC2, PHC3, PHF12, PHF3, PIGO, PIGQ,
PIK3R3, PIM2, PIM3, PITHD1, PIWIL1, PKM, PKN1, PLA2G15, PLAU, PLK1, PLXND1, PMAIP1, PNN, PNRC2, POC1B-GALNT4, POFUT2, POLR1B, POLR1F, POLR2A, POLR2I, POPDC1, POU5F1B, PPP1R14B, PPP2CB, PPP2R5D,
PPP6C, PRC1, PRDX2, PRDX6, PRNP, PRPF19, PRPF38B, PRPF39, PRPF8, PRR12, PRR13, PRRC2A, PRSS12, PSAT1, PSENEN, PSMA2, PSMD14, PSME3, PSME4, PTBP1, PTMA, PTPN14, PTPN21, PTPRF, PTPRS,
PUF60, PUS1, PXMP4, PYGL, PYGO1, PYGO2, QSOX1, RAB11B, RAB1B, RAB21, RAB25, RAB30, RAB3B, RAB4A, RAB5B, RAD21, RALGAPB, RAN, RASL11A, RASSF3, RBCK1, RBM12, RBM17, RBM23, RBM26,
RBM42, REST, RFX1, RGMA, RHOU, RIF1, RIMBP2, RIPOR1, RLF, RMDN1, RMDN3, RMND5A, RMP64, RNF10, RNF103, RNF111, RNF139, RNF141, RNF167, RNF44, RPA1, RPL23, RPL36, RPL37A, RPL7L1,
RPLP2, RPS12, RPS3, RRM1, RRP12, RRP1B, RSBN1L, RSL1D1, RUSC2, RXRB, SBF1, SCAMP1, SCNM1, SCO2, SCP2, SCRIB, SCRN1, SDF4, SDHC, SEC24C, SEC61A2, SEC62, SELENOF, SELENOK, SEMA3F,
SEMA5A, SENP2, SENP3, SEPTIN2, SERTAD3, SETD5, SETD6, SETD7, SETDB1, SEZ6L2, SF3B3, SF3B4, SFPQ, SFXN1, SGSH, SLC25A3, SLC25A32, SLC25A38, SLC25A6, SLC26A6, SLC2A1, SLC30A5, SLC35E1, SLC35F6, SLC35G1,
SLC39A1, SLC3A2, SLC50A1, SLC52A2, SLC5A3, SLC5A6, SLC75A1, SMAD5, SMARCA4, SMO, SMPD4, SMURF2, SNAP47, SNIP1, SNRPD3, SNTB1, SNX13, SON, SOX4, SP1, SPAG5, SPR, SPRED1, SPTBN1, SPTY2D1,
SREBF1, SREK1, SRF, SRSF11, ST14, ST3GAL6, ST6GALNAC6, STARD7, STAT1, STAU1, STIP1, STK17A, STK40, STX6, SUMO3, SUZ12, SYT16, TAF1C, TAF3, TALDO1, TARDBP, TASOR2, TCERG1, TCF12, TCF7L2,
TCP1, TDRD9, TENT4A, TENT4B, TERF2, TFAP4, TFE3, TGM2, THAP5, THOC7, TIPARP, TJAP1, TLCD3A, TM4SF1, TM7SF2, TMED4, TMEM123, TMEM145, TMEM167B, TMEM185B, TMEM250, TMEM41A, TMEM51, TMEM94, TMOD3,
TNC, TNFAIP3, TNFRSF10A, TNRC18, TNRC6B, TOMM7, TPI1, TPT1, TPX2, TRA2A, TRAM2, TRIB1, TRIM23, TSEN15, TSPAN3, TUBA1C, TWF1, TXNL4B, UBAP2L, UBE2H, UBE2M, UBE2O, UBE2R2, UBE3A, UBL4A,
UBQLN2, UBR5, UBR7, UBTF, UGCG, UGDH, UHRF2, UNG, UQCRC1, URI1, USF3, USP21, USP31, USP39, USP7, USP9Y, UXS1, VAMP2, VCP, VIRMA, VLDLR, VMA12, VPS16, VRK2, WASF2,
WDR26, WDR33, WDR6, WIPF2, WSB2, WWOX, XPO1, XRCC6, YOD1, YTHDF2, YWHAZ, YY1, ZBTB10, ZBTB34, ZBTB7A, ZC3H10, ZC3H4, ZCCHC9, ZDHHC18, ZFHX4, ZFP1, ZFP14, ZFP36L2, ZFX, ZIC5,
ZMAT3, ZNF260, ZNF264, ZNF281, ZNF282, ZNF318, ZNF41, ZNF451, ZNF462, ZNF503, ZNF526, ZNF560, ZNF620, ZNF641, ZNF791, ZNF827, ZNF830, ZZEF1

Targets supported by PAR-CLIP, qCLASH (3):
CIC, HSPA8, FASN

Targets supported by qCLASH (11):
- CCND1 (cyclin D1)
- PHLDA1 (pleckstrin homology like domain family A member 1)
- HNRNPA1 (heterogeneous nuclear ribonucleoprotein A1)
- PPP1R12C (protein phosphatase 1 regulatory subunit 12C)
- BCL7A (BAF chromatin remodeling complex subunit BCL7A)
- GSPT1 (G1 to S phase transition 1)
- PLK2 (polo like kinase 2)
- ATP5MC3 (ATP synthase membrane subunit c locus 3)
- ENSG00000268173
- TRIP13 (thyroid hormone receptor interactor 13)
- FMC1-LUC7L2 (FMC1-LUC7L2 readthrough)
